increased protein level during cellular response to methyl methanesulfonate
Schizosaccharomyces pombe, PomBase single-locus phenotype annotations

A cell phenotype observed in the vegetative growth phase of the life cycle in which the amount of protein measured in a cell during a cellular response to methyl methanesulfonate is higher than normal. Total protein or a specific protein may be affected.

Identifier: FYPO:0005333
Synonyms: increased protein level during cellular response to methyl methanesulfonate during vegetative growth; increased protein level during cellular response to MMS
Parent terms: is a increased protein level during vegetative growth
Child terms with annotated genes: increased level of ubiquitinated protein in cell during cellular response to methyl methanesulfonate (4)

Genes whose perturbation gives this phenotype (2):
- ddb1 (protein Ddb1): ddb1delta (deletion, Western blot assay) PMID:16407242
- pcn1 (DNA polymerase delta processivity factor): pcn1+ (wild_type, Knockdown, Western blot assay) PMID:16407242

Further genes annotated to more specific terms (4):
ubp16, ubp15, ubp2, ubp12
